Transcription factor: MYCL (MYCL proto-oncogene, bHLH transcription factor)
Species: Homo sapiens
Database: ChEA3 tissue library, circulatory
Content: genes co-expressed with the factor in samples of this tissue

Co-expressed genes (300):
MDFI, GDPD5, PROCR, ZNF467, MMP15, CADM4, EBF4, C1orf226, MAGED2, PRRG2, CABLES1, SLC45A3, MAGEH1, DYRK1B, LDB1, ZFTA, GJA4, TMEM221, GDF3, MFAP2, TRAF7, FRAT1, EFNA4, PCDHB7, C1QTNF5,
TMCC3, SEMA6C, HAPLN3, EPHB4, FAM89B, TLE1, HOXA11, RNASE1, MARCKSL1, RBP1, THSD1, PRCP, MXD4, TLE2, SLC41A3, EIF3F, AP2A2, GRAMD1A, RAMP2, FAM171A2, ZNF358, DEAF1, PIK3C2B, ADGRA2, SHC2,
CCNJL, ADGRL1, RTN4RL1, TRIM68, EDEM2, SHROOM2, AC011043.1, CDIP1, ARAP3, DNAJC4, SNRPN, MMP28, TAOK2, FSCN1, JPH3, TSPAN9, TMEM25, GPR146, CDC42EP5, OPRL1, KLHL13, RPL18A, CACFD1, MLLT1, RGL2,
NAXE, MDK, MVB12A, EEF2, GBGT1, ZSCAN2, PLTP, ITLN1, GAL3ST3, FAM78A, RPL13A, PRDX2, FBXO10, RXRB, RTKN, FCGRT, NT5DC2, MVB12B, THEM6, LRP5, PACS2, RP11-162P23.2, PLPP4, TNFAIP1, PIP5K1C,
SLC35E2B, FBXL19, QARS, SLC44A5, MAP3K11, BBC3, SMO, APLNR, TEAD2, HOXA6, HOXA10, ING4, RPS26, WSCD1, TBC1D16, ZNF362, MMP24, RBM15B, NRG3, DAB2IP, NYNRIN, ATXN7L3B, PTOV1, CRIP2, NOS1AP,
TST, ZMYM3, LYL1, DLL1, ROBO3, SAMD1, PRICKLE1, ASS1P11, BFSP1, ZNF219, BGN, ZNF524, RAB6B, SLC25A6, DBN1, FBLIM1, PLCG1, NKAIN2, ATXN7L3, ACKR4, FAM43A, TLE3, PLVAP, ZNF74, WBP1,
ZNRF1, LRCOL1, FIGNL2, NOP53, WBP1L, SLC12A9, ARMCX6, DGCR2, ZNF48, KRT35, FOXP4, TSPAN18, SYNPO, TRO, C17orf58, UBTD1, FRAT2, PDE9A, KLHL4, ZDHHC3, CLSTN3, BMP6, MKNK2, AGBL5, DYNC1I1,
NUDT14, NECTIN2, SALL2, NPDC1, ZFYVE1, CDH24, CASTOR2, PLD2, TTYH3, INPPL1, RPL10, B3GNT3, TBC1D22A, MPST, AC107983.4, ZSCAN16, RPL29, CLEC14A, MTMR9LP, BCAM, ZC4H2, FOXC2, MMRN2, SRRM3, SLC30A3,
TAMALIN, SMIM10L2A, F11R, APH1A, SERPINH1P1, VOPP1, GNAI2, GATA3, KIF26A, NCKAP5L, PSKH1, NOS3, TMEM185A, INKA1, PURG, XXYLT1, NRG1, GPR162, MAP3K3, PRAG1, MEX3A, NUDT4B, NUDT4P2, ANO8, PLEKHG5,
ALDH1A2, NREP, JUP, MYL6B, CYTH2, PPOX, LINGO1, SIPA1, CPXM1, MTA1, DDAH2, SEC24C, CACNB3, ZNF581, MINK1, RPL29P3, ROM1, RFX5, AC009336.19, CLEC3B, EMCN, TMEM150A, ZNF428, WWTR1, DMTN,
TBC1D9B, LRFN3, ZNF521, NISCH, SSBP4, ERF, FAAP100, SGSM3, NXN, ATAT1, PHETA1, NHLRC4, SNX17, CDCP2, BAHD1, RPL15, XRCC1, RAB3D, EPHB2, NOA1, NUS1P2, KANK3, DLG4, KDM4A, SLC29A1,
SCX, PHF2, TNFRSF11A, ABHD16A, FAM171A1, LIMD2, ADCY4, TCF3, HOXA7, ACE, ZCCHC3, PDLIM1, TSPAN5, CALCRL, ZBTB22, GORASP1, SELENON, RPS3, TMEM44, USP21, EEF1G, WDTC1, PGLS, TIE1, BTBD6
